Organism: Homo sapiens
Source: Harmonizome dataset Rummagene Transcription Factor Associations 2026
Set type: transcription factor
Association: gene-transcription factor associations from automated text-mining of biomedical literature
Measurement: association by text-mining

Genes (60):
ZNF296 FBXO46 ZNF234 PPP1R37 DMPK IRF2BP1 ZNF284 DMWD TOMM40 GIPR ERCC2 PVR RELB ZNF235 RTN2 ZNF404 ZNF45 TRAPPC6A PPP5C GEMIN7 ZNF230 SYMPK SNRPD2 MARK4 SIX5
NOVA2 APOE KLC3 OPA3 EML2 MYPOP VASP ZNF112 ZNF233 POLR1G BLOC1S3 ERCC1 ZNF222 ZNF227 ZNF221 PPP1R13L BCAM ZNF180 ZNF223 ZNF226 CLASRP ZNF155 PPM1N NECTIN2 FOSB
APOC1 ZNF225 ZNF224 ZNF285 CALM3 CCDC61 CLPTM1 QPCTL BCL3 CEACAM19

Set: PMC12079334-ADVS-12-2501734-s002.pdf-194-ENSG00000167637_ZNF283
Study: PMC12079334
